Organism: Mus musculus
Source: MSigDB 2026.2.Mm, Mammalian Phenotype Ontology

Members (19):
- Chrm2 (cholinergic receptor, muscarinic 2, cardiac)
- Oprk1 (opioid receptor, kappa 1)
- Kcna1 (potassium voltage-gated channel, shaker-related subfamily, member 1)
- Pm20d1 (peptidase M20 domain containing 1)
- Cacna1b (calcium channel, voltage-dependent, N type, alpha 1B subunit)
- Chrnb2 (cholinergic receptor nicotinic beta 2 subunit)
- Grin2a (glutamate receptor, ionotropic, NMDA2A (epsilon 1))
- Oprm1 (opioid receptor, mu 1)
- Oprl1 (opioid receptor-like 1)
- Bdkrb1 (bradykinin receptor, beta 1)
- Pdyn (prodynorphin)
- Camk4 (calcium/calmodulin-dependent protein kinase IV)
- Tamalin (trafficking regulator and scaffold protein tamalin)
- Ntsr1 (neurotensin receptor 1)
- Chrna4 (cholinergic receptor, nicotinic, alpha polypeptide 4)
- Gnaz (guanine nucleotide binding protein, alpha z subunit)
- Mgll (monoglyceride lipase)
- Il6 (interleukin 6)
- Abcc3 (ATP-binding cassette, sub-family C member 3)

Set: MP_DECREASED_CHEMICALLY_ELICITED_ANTINOCICEPTION
less than the normal analgesic effect of chemical substances
Exact source: MP:0001982
